Disease: congenital myasthenic syndrome
Species: Drosophila melanogaster
Database: Alliance of Genome Resources disease annotations
Description: A neuromuscular junction disease that is characterized by weakness and easy fatiguability resulting from a genetic defect at the junction where the nerve stimulates muscle activity that result in muscle weakness and may affect nerve cells (presynaptic), muscle cells (postsynaptic) or the space between nerve and muscle cells (synaptic).
Identifier: DOID:3635
Synonyms: congenital myasthenia; congenital myasthenia gravi; congenital myasthenia gravis; congenital myasthenic syndrome, dominant/recessive; congenital myasthenic syndromes; congenital slow-channel myasthenic syndrome
Parent terms: is a physical disorder; is a neuromuscular junction disease
Child terms with annotated genes: Compton-North congenital myopathy (1); congenital myasthenic syndrome 15 (1); congenital myasthenic syndrome 7 (1); congenital myasthenic syndrome 12 (2); congenital myasthenic syndrome 20 (1); congenital myasthenic syndrome 1A (2); congenital myasthenic syndrome 3C (2); congenital myasthenic syndrome 3B (2); congenital myasthenic syndrome 3A (2); congenital myasthenic syndrome 14 (1); congenital myasthenic syndrome 9 (1); congenital myasthenic syndrome 6 (1); congenital myasthenic syndrome 21 (1); congenital myasthenic syndrome 19 (1); congenital myasthenic syndrome 17 (1); congenital myasthenic syndrome 11 (1); congenital myasthenic syndrome 13 (1); congenital myasthenic syndrome 2C (2); congenital myasthenic syndrome 2A (2); congenital myasthenic syndrome 16 (1); developmental and epileptic encephalopathy 117 (2); Congenital Myasthenic Syndrome, Fast-Channel (3); Congenital Myasthenic Syndrome, with Facial Dysmorphism, associated with Acetylcholine Receptor Deficiency (3); congenital myasthenic syndrome 4 (6)
Evidence codes: IEA electronic annotation

Associated genes (9):
- ChAT (Choline acetyltransferase): implicated via orthology, IEA based on chata (Dre)
- nAChRalpha1 (nicotinic Acetylcholine Receptor alpha1): implicated via orthology, IEA based on unc-63 (Cel)
- nAChRalpha2 (nicotinic Acetylcholine Receptor alpha2): implicated via orthology, IEA based on unc-63 (Cel)
- nAChRalpha3 (nicotinic Acetylcholine Receptor alpha3): implicated via orthology, IEA based on chrna1 (Dre), unc-63 (Cel)
- nAChRalpha4 (nicotinic Acetylcholine Receptor alpha4): implicated via orthology, IEA based on unc-63 (Cel)
- nAChRbeta2 (nicotinic Acetylcholine Receptor beta2): implicated via orthology, IEA based on unc-63 (Cel)
- sea (scheggia): implicated via orthology, IEA based on SLC25A1 (Hsa)
- Syb (Synaptobrevin): implicated via orthology, IEA based on VAMP1 (Hsa)
- Syt1 (Synaptotagmin 1): implicated, CEA (P{UAS-Syt1.P-L}unspecified) PMID:28953919 | implicated via orthology, IEA based on SYT2 (Hsa)

Further genes annotated to more specific terms (16):
Alg14, Alg2, Alg7, CG1909, CG42342, ChT, Cont, Gfat1, Gfat2, Lrp4, nAChRbeta1, Nrk, para, Snap24, Snap25, VAChT
